# Abnormal Podocyte Foot Process Morphology MP:0008059

Organism: Mus musculus
Source: Enrichr library MGI Mammalian Phenotype Level 4 2024
Set type: genes associated with a phenotype
Resource: http://www.informatics.jax.org/

Genes (18):
Clic5, Col4a1, Col4a3, Col4a4, Crim1, Fbln1, Kirrel1, Lmx1b, Mafb, Magi2, Nphs1, Nphs2, Pex13, Ptpro, Rhpn1, Stox1, Tal1, Tcf21
